Organism: Rattus norvegicus
Source: Gene Ontology annotations
Aspect: biological process
Evidence codes: IBA biological aspect of ancestor; IDA direct assay; IEA electronic annotation; IEP expression pattern; IMP mutant phenotype; ISO sequence orthology; ISS sequence or structural similarity; NAS non-traceable author statement

Genes annotated directly (30):
- Adamts3 (ADAM metallopeptidase with thrombospondin type 1, motif 3): acts upstream of or within, ISO | involved in, ISO
- Anpep (alanyl aminopeptidase, membrane): involved in, IDA PMID:16537183; IEA
- Aph1b (aph-1 homolog B, gamma secretase subunit): acts upstream of or within, ISO | involved in, IEA; ISO
- Aph1bl2 (aph-1 homolog B, gamma secretase subunit like 2): involved in, IEA
- Bace2 (beta-secretase 2): involved in, IBA; ISO
- Casp1 (caspase 1): acts upstream of or within, ISO | involved in, IBA
- Casp3 (caspase 3): acts upstream of or within, ISO | involved in, IEA; ISO
- Casp8 (caspase 8): involved in, IDA PMID:16493077; ISS; ISO
- Casp9 (caspase 9): involved in, IDA PMID:18316105
- Cma1 (chymase 1): involved in, IDA PMID:15869764
- Cpe (carboxypeptidase E): involved in, IDA PMID:2822027; IBA
- Ece1 (endothelin converting enzyme 1): involved in, IDA PMID:8034569; ISO
- Enpep (glutamyl aminopeptidase): involved in, IDA PMID:16537183; IEA
- Furin (furin (paired basic amino acid cleaving enzyme)): acts upstream of or within, ISO | involved in, IDA PMID:11861638; IMP PMID:15194465; IEA; ISO
- Ncstn (nicastrin): involved in, IEP PMID:12736250; IEA; ISS; IBA; 1 more
- Parl (presenilin associated, rhomboid-like): involved in, ISS; IBA; ISO
- Pcsk1 (proprotein convertase subtilisin/kexin type 1): involved in, IMP PMID:16497799; ISO
- Pcsk2 (proprotein convertase subtilisin/kexin type 2): involved in, IMP PMID:16497799; ISO
- Pcsk5 (proprotein convertase subtilisin/kexin type 5): acts upstream of or within, ISO | involved in, ISO
- Pcsk6 (proprotein convertase subtilisin/kexin type 6): acts upstream of or within, ISO | involved in, ISO
- Pcsk7 (proprotein convertase subtilisin/kexin type 7): acts upstream of or within, ISO | involved in, IBA
- Pcsk9 (proprotein convertase subtilisin/kexin type 9): involved in, IDA PMID:14622975
- Pik3c3 (phosphatidylinositol 3-kinase, catalytic subunit type 3): involved in, IMP PMID:11171063
- Pmpca: involved in, IDA PMID:2236012; ISS; IEA; ISO
- Pmpcb: involved in, IDA PMID:10942759; IDA PMID:22354088; IEA; ISO
- Psen1 (presenilin 1): acts upstream of or within, ISO | involved in, IDA PMID:15456764; IEA; ISS; IBA; 1 more
- Psen2 (presenilin 2): acts upstream of or within, ISO | involved in, IEA; IBA; ISO
- Rnpep (arginyl aminopeptidase): involved in, IDA PMID:16537183; NAS PMID:9405297
- Tmprss12 (transmembrane serine protease 12): acts upstream of or within, ISO | involved in, IBA
- Tysnd1 (trypsin like peroxisomal matrix peptidase 1): involved in, IEA; ISS; IBA; ISO

Genes annotated directly: involved in, IBA (33):
- Atg4b (autophagy related 4B, cysteine peptidase)
- Atg4d (autophagy related 4D, cysteine peptidase)
- Bmp1 (bone morphogenetic protein 1)
- Ca14 (carbonic anhydrase 14)
- Cfi (complement factor I)
- Cpd (carboxypeptidase D)
- Cpn1 (carboxypeptidase N subunit 1)
- Cpz (carboxypeptidase Z)
- Ecel1 (endothelin converting enzyme-like 1)
- Hpn (hepsin)
- Kel (Kell metallo-endopeptidase (Kell blood group))
- Mme (membrane metallo-endopeptidase)
- Mmel1 (membrane metallo-endopeptidase-like 1)
- Phex (phosphate regulating endopeptidase X-linked)
- Prss22 (serine protease 22)
- Prss27 (serine protease 27)
- Prss41 (serine protease 41)
- Prss42 (serine protease 42)
- Prss50 (serine protease 50)
- Prss52 (protease, serine 52)
- Prss8 (serine protease 8)
- St14 (ST14 transmembrane serine protease matriptase)
- Tll1 (tolloid-like 1)
- Tll2 (tolloid-like 2)
- Tmprss11b (transmembrane serine protease 11B)
- Tmprss11d (transmembrane serine protease 11D)
- Tmprss11e (transmembrane serine protease 11E)
- Tmprss11f (transmembrane serine protease 11F)
- Tmprss11g (transmembrane protease, serine 11G)
- Tmprss3 (transmembrane serine protease 3)
- Tmprss5 (transmembrane serine protease 5)
- Tmprss6 (transmembrane serine protease 6)
- Tmprss7 (transmembrane serine protease 7)

Genes annotated directly: acts upstream of or within, ISO (24):
- Dync2h1 (dynein cytoplasmic 2 heavy chain 1)
- Wdr72 (WD repeat domain 72)
- Myc (MYC proto-oncogene, bHLH transcription factor)
- Comp (cartilage oligomeric matrix protein)
- Ppp2r5c (protein phosphatase 2, regulatory subunit B', gamma)
- Plg (plasminogen)
- Gli3 (GLI family zinc finger 3)
- Ift172 (intraflagellar transport 172)
- Zmpste24 (zinc metallopeptidase STE24)
- Naglu (N-acetyl-alpha-glucosaminidase)
- Adam10 (ADAM metallopeptidase domain 10)
- Adamts2 (ADAM metallopeptidase with thrombospondin type 1 motif, 2)
- Slc39a13 (solute carrier family 39 member 13)
- Xpnpep3 (X-prolyl aminopeptidase 3)
- P2rx7 (purinergic receptor P2X 7)
- Pthlh (parathyroid hormone-like hormone)
- Ptch1 (patched 1)
- Cln3 (CLN3 lysosomal/endosomal transmembrane protein, battenin)
- Ca10 (carbonic anhydrase 10)
- C2cd3 (C2 domain containing 3 centriole elongation regulator)
- Cplane2 (ciliogenesis and planar polarity effector complex subunit 2)
- Klk13 (kallikrein related-peptidase 13)
- Fkrp (fukutin related protein)
- Casp7 (caspase 7)

Genes annotated directly: involved in, IBA; IEA; ISO (4):
- Tmprss4 (transmembrane serine protease 4)
- Bace1 (beta-secretase 1)
- Lonp2 (lon peptidase 2, peroxisomal)
- F7 (coagulation factor VII)

Genes annotated directly: involved in, IEA; ISO (9):
Afg3l2, Mafb, Psenen, Casp2, Btrc, Actmap, Asprv1, Spcs2, Aph1a

Genes annotated directly: involved in, ISO (13):
Ctss, Spcs1, Adam17, F3, Ddi2, F12, Spcs3, Sde2, Adam19, Sec11a, Mmp16, Sec11c, Adam9

Genes annotated directly: involved in, ISS; ISO (6):
Ogt, Srgn, Metap2, Ctsg, Pcsk4, Mbtps1

Shown not to apply (1):
- Aebp1 (AE binding protein 1): involved in, IBA

Further genes annotated to more specific terms (101):
Ace, Ace2, Ace3, Afg3l1, Apoh, Atp23, Atp6ap2, C1r, C1rl, C1s, Capn1, Capn2, Casp12, Casp4, Casp6, Cfd, Corin, Cpa3, Cstl1, Ctse, Ctsh, Ctsl, Cuzd1, Dhcr24, Dhh,
Disp1, Ece2, ENSRNOG00000066972, ENSRNOG00000069479, Ero1b, F10, F11, F2, F5, F9, Fam111a, Fga, Fgb, Fgg, Fxn, Ggt1, Gzmk, H2bc1, Hgfac, Hid1, Hjv, Hp, Ihh, Ins2, Klk1,
Klk1b3, Klk1c10, Klk1c12, Klk1c2, Klk1c3, Klk1c4, Klk1c6, Klk1c8, Klk1c9, Klk5l1, Klkb1, Lgmn, Masp1, Masp2, Mep1a, Mmp14, Myrf, Myrfl, Oma1, P4hb, Parp1, Pcsk1n, Pgk1, Pidd1, Pisd,
Plat, Plau, Plaur, Potec, Prcp, Prep, Prss12, Prss3, Rce1, Ren, Scg5, Shh, Slc30a8, Spg7, Sprtn, Stoml2, Tm2d3, Tmprss2, Tmprss9, Usp17l8, Usp17la, Usp17la2, Usp17lh, Vsir, Yipf5,
Yme1l1

GO term: protein processing
Any protein maturation process achieved by the cleavage of a peptide bond or bonds within a protein. Protein maturation is the process leading to the attainment of the full functional capacity of a protein.
Identifier: GO:0016485
Synonyms: protein maturation by peptide bond cleavage; protein maturation by peptide bond hydrolysis
Parent terms: is a proteolysis; is a protein maturation
Child terms with annotated genes: activation of plasma proteins involved in acute inflammatory response (1); vacuolar protein processing (1); protein autoprocessing (27); protein splicing (3); zymogen activation (50); mitochondrial protein processing (9); Notch receptor processing, ligand-independent (1); CAAX-box protein processing (6); dibasic protein processing (1); signaling receptor ligand precursor processing (39)
